Ruditapes philippinarum: curated Gene Ontology annotations
Source: UniProt-GOA
Evidence codes: EXP inferred from experiment; IDA direct assay; IMP mutant phenotype; ISS sequence or structural similarity

extracellular region (cellular component, GO:0005576)
- P86987 (Insoluble matrix shell protein 6): located in, EXP PMID:21221694
- P86983 (Insoluble matrix shell protein 2): located in, EXP PMID:21221694
- P86316 (Big defensin): located in, IDA PMID:14673509
- Q8IU26 (Invertebrate-type lysozyme): located in, ISS
- P86984 (Insoluble matrix shell protein 3): located in, EXP PMID:21221694
- P86982 (Insoluble matrix shell protein 1): located in, EXP PMID:21221694
- A0A0A7DNP6 (Prepro-gonadotropin-releasing hormone-like protein): located in, ISS
- P86985 (Insoluble matrix shell protein 4): located in, EXP PMID:21221694
- P86986 (Insoluble matrix shell protein 5): located in, EXP PMID:21221694

chitinase activity (molecular function, GO:0004568)
- Q8IU26: enables, IDA PMID:14523554; enables, IDA PMID:9914527; enables, IDA PMID:15249048

gamma-glutamylaminecyclotransferase activity (molecular function, GO:0061929)
- Q8IU26: enables, IDA PMID:14523554

lysozyme activity (molecular function, GO:0003796)
- Q8IU26: enables, IDA PMID:17631496; enables, IDA PMID:14523554; enables, IDA PMID:9914527

peptidase activity (molecular function, GO:0008233)
- Q8IU26: enables, IDA PMID:15249048

protein homodimerization activity (molecular function, GO:0042803)
- Q8IU26: enables, IDA (happens during cellular response to salt; part of negative regulation of hydrolase activity) PMID:17631496

defense response to Gram-negative bacterium (biological process, GO:0050829)
- P86316: involved in, IMP PMID:14673509

defense response to Gram-positive bacterium (biological process, GO:0050830)
- P86316: involved in, IMP PMID:14673509

defense response to fungus (biological process, GO:0050832)
- P86316: involved in, IMP PMID:14673509
